Module: signaling in T cells (II) (M35.1)
Species: Homo sapiens
Database: Blood transcription modules (Li and others, 2014)

Genes (11):
FASLG, FOSL1, GZMB, IFNG, IL2RA, IL2RB, PRF1, TNF, TNFRSF18, TNFRSF4, TNFRSF9
